microRNA set: regulation of embryonic cell shape (GO:0016476)
Species: Homo sapiens
Database: miEAA, GO Annotations indirect mature

microRNAs (42):
hsa-miR-122-3p, hsa-miR-1229-3p, hsa-miR-1265, hsa-miR-127-3p, hsa-miR-1303, hsa-miR-135a-3p, hsa-miR-141-3p, hsa-miR-142-3p, hsa-miR-1470, hsa-miR-155-5p, hsa-miR-18a-3p, hsa-miR-193b-5p, hsa-miR-197-3p, hsa-miR-1976, hsa-miR-200a-3p, hsa-miR-200b-3p, hsa-miR-200c-3p, hsa-miR-222-3p, hsa-miR-223-5p, hsa-miR-2392, hsa-miR-26b-5p, hsa-miR-296-3p, hsa-miR-29a-3p, hsa-miR-30a-5p, hsa-miR-3157-5p,
hsa-miR-34a-5p, hsa-miR-370-3p, hsa-miR-3977, hsa-miR-411-5p, hsa-miR-423-5p, hsa-miR-4279, hsa-miR-429, hsa-miR-4290, hsa-miR-4716-5p, hsa-miR-483-5p, hsa-miR-511-3p, hsa-miR-5581-3p, hsa-miR-587, hsa-miR-6755-3p, hsa-miR-6832-5p, hsa-miR-6893-3p, hsa-miR-8078
